Gene set: positive regulation of phospholipase c activity
Species: Homo sapiens
Database: Harmonizome dataset GO Biological Process Annotations 2015
Description: Any process that increases the rate of phospholipase C activity. (Gene Ontology, GO_0010863)
Link: http://amigo.geneontology.org/amigo/term/GO:0010863
Set type: biological process

Genes (64):
- ABL2 (ABL proto-oncogene 2, non-receptor tyrosine kinase)
- ADCY1 (adenylate cyclase 1)
- ADCY2 (adenylate cyclase 2)
- ADCY3 (adenylate cyclase 3)
- ADCY4 (adenylate cyclase 4)
- ADCY5 (adenylate cyclase 5)
- ADCY6 (adenylate cyclase 6)
- ADCY7 (adenylate cyclase 7)
- ADCY8 (adenylate cyclase 8)
- ADCY9 (adenylate cyclase 9)
- ADCYAP1R1 (ADCYAP receptor type I)
- ADRA1A (adrenoceptor alpha 1A)
- AGT (angiotensinogen)
- ANG (angiogenin)
- AVPR1A (arginine vasopressin receptor 1A)
- AVPR1B (arginine vasopressin receptor 1B)
- C5AR1 (complement C5a receptor 1)
- CAMK4 (calcium/calmodulin dependent protein kinase IV)
- CREB1 (cAMP responsive element binding protein 1)
- EDNRA (endothelin receptor type A)
- EGFR (epidermal growth factor receptor)
- ESR1 (estrogen receptor 1)
- FGF2 (fibroblast growth factor 2)
- FGFR1 (fibroblast growth factor receptor 1)
- FLT1 (fms related receptor tyrosine kinase 1)
- GNA15 (G protein subunit alpha 15)
- GNAQ (G protein subunit alpha q)
- GPR55 (G protein-coupled receptor 55)
- GRK2 (G protein-coupled receptor kinase 2)
- HTR2A (5-hydroxytryptamine receptor 2A)
- HTR2B (5-hydroxytryptamine receptor 2B)
- ITK (IL2 inducible T cell kinase)
- ITPR1 (inositol 1,4,5-trisphosphate receptor type 1)
- ITPR2 (inositol 1,4,5-trisphosphate receptor type 2)
- ITPR3 (inositol 1,4,5-trisphosphate receptor type 3)
- KIT (KIT proto-oncogene, receptor tyrosine kinase)
- LPAR1 (lysophosphatidic acid receptor 1)
- LPAR2 (lysophosphatidic acid receptor 2)
- MS4A2 (membrane spanning 4-domains A2)
- NGF (nerve growth factor)
- NMUR1 (neuromedin U receptor 1)
- NTRK1 (neurotrophic receptor tyrosine kinase 1)
- PDE1A (phosphodiesterase 1A)
- PDE1B (phosphodiesterase 1B)
- PDE1C (phosphodiesterase 1C)
- PDGFRA (platelet derived growth factor receptor alpha)
- PDGFRB (platelet derived growth factor receptor beta)
- PLCB2 (phospholipase C beta 2)
- PLCG1 (phospholipase C gamma 1)
- PRKACA (protein kinase cAMP-activated catalytic subunit alpha)
- PRKACB (protein kinase cAMP-activated catalytic subunit beta)
- PRKACG (protein kinase cAMP-activated catalytic subunit gamma)
- PRKAR1A (protein kinase cAMP-dependent type I regulatory subunit alpha)
- PRKAR1B (protein kinase cAMP-dependent type I regulatory subunit beta)
- PRKAR2A (protein kinase cAMP-dependent type II regulatory subunit alpha)
- PRKAR2B (protein kinase cAMP-dependent type II regulatory subunit beta)
- PRKCA (protein kinase C alpha)
- PRKCD (protein kinase C delta)
- PRKCE (protein kinase C epsilon)
- PRKCG (protein kinase C gamma)
- RASGRP4 (RAS guanyl releasing protein 4)
- S1PR4 (sphingosine-1-phosphate receptor 4)
- SELE (selectin E)
- TXK (TXK tyrosine kinase)
